Organism: Homo sapiens
Source: miEAA, miRPathDB GO Biological process mature

microRNAs (12):
hsa-miR-203a-3p, hsa-miR-30c-5p, hsa-miR-34a-3p, hsa-miR-125a-5p, hsa-miR-451a, hsa-miR-200a-3p, hsa-miR-638, hsa-miR-18a-5p, hsa-miR-574-3p, hsa-miR-125b-1-3p, hsa-miR-9-5p, hsa-miR-424-5p

microRNA set: somite development
